Pathway: Integration of energy metabolism
Species: Rattus norvegicus
Database: Reactome, Enrichment Map gene sets
Identifier: R-RNO-163685.1
Note: members projected from human orthologs

Genes (72):
Gna15 Prkar2a Rap1a Kcns3 Gng8 Kcnj11 Acsl4 Prkacb Rapgef3 Cacnb2 Kcnc2 Adra2a Kcnb1 Tkt Itpr2 Kcng2 Gnas Adipoq Adra2c Mlxipl Gnb5 Itpr1 Cacna1e Gnai2 Itpr3
Prkag2 Gngt1 Cacna1a Slc2a2 Gnb3 Gnaq Gng12 Gng3 Gng10-ps1 Adcy5 Gng7 Abcc8 Cd36 Plcb3 Cacnb3 Cacna1c Cacna2d2 Gna11 Gcg Adipor1 Gna14 Gnb2 Adipor2 Taldo1 Plcb2
Gnb4 Acsl3 Prkca Rapgef4 Slc2a1 Adcy6 Gnai1 Prkar1a Gng11 Gnb1 Prkaca Ffar1 Marcks Plcb1 Gcgr Glp1r Prkab2 Prkar1b Prkar2b Gng5 Gng4 Cacna1d
